Relations of Homo sapiens PPARGC1A in curated interaction databases, through Pathway Commons

PPARGC1A interacts with ABCC9 (HPRD) [PMID 12189208]; BCL6 (IntAct/BioGRID) [PMID 16147992]; CAPNS1 (BioGRID) [PMID 21988832]; CCNT1 (HPRD) [PMID 10983978]; CCNT2 (HPRD) [PMID 10983978]; CDK6 (IntAct/BioGRID) [PMID 22094256]; CDK9 (HPRD) [PMID 10983978]; CPSF2 (HPRD) [PMID 10983978]; CREB3L3 (BioGRID) [PMID 21994947]; CREBBP (BioGRID/HPRD) [PMID 10558993, 12189208]; EGFR (BioGRID) [PMID 23956138]; EP300 (BioGRID/HPRD) [PMID 12189208, 17050673]; ESR1 (IntAct/BioGRID/HPRD) [PMID 10748020, 12522104, 18441008]; ESR2 (BIND/BioGRID/HPRD) [PMID 15604093, 15784253]; ESRRA (BIND/IntAct/BioGRID) [PMID 12181319, 12522104, 15337744, 18063693, 18441008, 19462000 and 2 more]; ESRRG (IntAct/BioGRID) [PMID 12470660, 15821111, 18063693, 19171140, 19914244, 32296183]; EWSR1 (BioGRID) [PMID 25918410]; FBXW7 (BioGRID) [PMID 18198341]; GET1 (HPRD) [PMID 12189208]; GSK3B (BioGRID/HPRD) [PMID 18198341]; H2BC21 (IntAct/BioGRID) [PMID 30021884]; HCFC1 (BioGRID/HPRD) [PMID 11733490]; HNF4A (IntAct/BioGRID/HPRD) [PMID 15322103, 15331348, 15744310, 17636037, 18552123, 19846556 and 3 more]; IQGAP1 (BioGRID) [PMID 17050673]; KAT2A (BioGRID) [PMID 24371122].
PPARGC1A interacts with LRPPRC (IntAct/BioGRID) [PMID 17050673]; MAPK14 (HPRD) [PMID 11741533]; MED1 (BioGRID/HPRD) [PMID 12189208, 14636573]; MED12 (BioGRID) [PMID 14636573]; MED14 (BioGRID) [PMID 14636573]; MED16 (BioGRID) [PMID 14636573]; MED17 (BioGRID) [PMID 14636573]; MED20 (BioGRID) [PMID 14636573]; MED21 (BioGRID) [PMID 14636573]; MED24 (HPRD) [PMID 12189208]; MYBBP1A (HPRD) [PMID 14744933]; MYEF2 (BioGRID) [PMID 15111488]; MYOD1 (BioGRID) [PMID 19553684]; NCL (HPRD) [PMID 10983978]; NCOA1 (BioGRID/HPRD) [PMID 10558993, 12189208]; NCOA6 (BioGRID/HPRD) [PMID 12189208, 18552123]; NDN (BioGRID) [PMID 26971449]; NFE2L1 (BioGRID) [PMID 36163178]; NFKB1 (BioGRID) [PMID 17785586]; NR1H4 (BioGRID/HPRD) [PMID 14729567]; NR1I2 (BIND/BioGRID/HPRD) [PMID 15322103, 15331348, 15604093, 16455805]; NR1I3 (BIND/BioGRID) [PMID 15572376, 26407237]; NR3C1 (BioGRID) [PMID 10713165, 18160712, 36613751]; NR4A2 (BioGRID) [PMID 21757690]; NR5A2 (IntAct/DIP/BioGRID) [PMID 17283069, 20133449, 22504882].
PPARGC1A interacts with NRF1 (BioGRID/HPRD) [PMID 10412986, 11943463]; NRIP1 (BioGRID) [PMID 19625249]; OGA (BioGRID) [PMID 34298689]; PIAS1 (BioGRID) [PMID 22969086]; PML (BioGRID) [PMID 26407237]; POLR2A (HPRD) [PMID 10983978]; PPARA (IntAct/BioGRID/HPRD) [PMID 10669761, 12189208, 21775429]; PPARD (IntAct/BioGRID) [PMID 19596656, 21775429]; PPARG (IntAct/BioGRID/HPRD) [PMID 10558993, 12502716, 12522104, 14636573, 15026545, 16373399 and 14 more]; PRKAA1 (BioGRID) [PMID 24371122]; PRKAA2 (IntAct/DIP) [PMID 17609368]; RARB (IntAct/BioGRID) [PMID 32296183]; RELA (IntAct/BioGRID) [PMID 17785586, 23174781]; RNF2 (BioGRID) [PMID 22099309]; RNF34 (BioGRID) [PMID 22064484]; RORC (IntAct) [PMID 20203100]; RXRA (IntAct/BioGRID/HPRD) [PMID 11714715, 12522104]; SF1 (BioGRID) [PMID 20133449]; SFPQ (BioGRID) [PMID 18689799]; SIRT1 (BioGRID/HPRD) [PMID 15716268, 15744310, 19553684]; SKP1 (BioGRID) [PMID 26407237]; SRSF2 (BioGRID) [PMID 10983978]; SRSF4 (BioGRID/HPRD) [PMID 10983978]; SRSF5 (BioGRID/HPRD) [PMID 10983978]; SRSF6 (BioGRID/HPRD) [PMID 10983978].
PPARGC1A interacts with TGS1 (HPRD) [PMID 12189208]; THRB (BioGRID/HPRD) [PMID 11751919]; TNFAIP3 (BioGRID) [PMID 29678181]; TP53 (BioGRID) [PMID 22099309]; UBE2I (BioGRID) [PMID 19625249]; USF1 (BioGRID) [PMID 12611894]; USF2 (BioGRID/HPRD) [PMID 12611894]; VIRMA (BioGRID) [PMID 29507755].
PPARGC1A is in a complex with CCNT1 (CORUM) [PMID 10983978]; CDK9 (CORUM) [PMID 10983978]; CPSF2 (CORUM) [PMID 10983978]; EGLN2 (CORUM) [PMID 26492917]; NCL (CORUM) [PMID 10983978]; NFE2L1 (CORUM) [PMID 26492917]; POLR2A (CORUM) [PMID 10983978]; SRSF4 (CORUM) [PMID 10983978]; SRSF5 (CORUM) [PMID 10983978]; SRSF6 (CORUM) [PMID 10983978].